mmu-miR-1962
Mus musculus, DIANA-TarBase v9

Targets supported by HITS-CLIP (8):
- Reep4 (receptor accessory protein 4)
- Cdk5rap3 (CDK5 regulatory subunit associated protein 3)
- Anp32e (acidic nuclear phosphoprotein 32 family member E)
- Npat (nuclear protein in the AT region)
- Rock1 (Rho-associated coiled-coil containing protein kinase 1)
- Carmil1 (capping protein regulator and myosin 1 linker 1)
- Skp2 (S-phase kinase-associated protein 2)
- Mtmr3 (myotubularin related protein 3)
